Organism: Homo sapiens
Source: GenCC gene-disease validity submissions

Genes (1):
- RTTN (rotatin): definitive (autosomal recessive, ClinGen) PMID:11900971 PMID:22939636; strong (autosomal recessive, Labcorp Genetics (formerly Invitae)) PMID:11900971 PMID:22541559; supportive (autosomal recessive, Orphanet) PMID:26608784; strong (autosomal recessive, PanelApp Australia) PMID:30879067; 1 more

Disease: microcephalic primordial dwarfism due to RTTN deficiency
Identifier: MONDO:0018764
